microRNA set: response to corticosteroid (GO:0031960)
Species: Rattus norvegicus
Database: miEAA, GO Annotations indirect mature

microRNAs (4):
rno-miR-208a-3p, rno-miR-29b-3p, rno-miR-34a-3p, rno-miR-34a-5p
